Curated Gene Ontology annotations of one organism
Evidence codes: IDA direct assay

defense response to bacterium (biological process, GO:0042742)
- Q0MWV8 (Antimicrobial peptide aurelin): involved in, IDA PMID:16890198

Organism: Aurelia aurita
